regulation of axonogenesis
Xenopus laevis, Gene Ontology annotations

Any process that modulates the frequency, rate or extent of axonogenesis, the generation of an axon, the long process of a neuron.

Identifier: GO:0050770
Parent terms: is a regulation of neuron projection development; is a regulation of anatomical structure morphogenesis
Regulates: regulates axonogenesis
Child terms with annotated genes: regulation of collateral sprouting (1); negative regulation of axonogenesis (1); positive regulation of axonogenesis (2)
Aspect: biological process
Evidence codes: IEA electronic annotation

Genes annotated directly (1):
- plxna3.L (plexin A3 L homeolog): acts upstream of or within, IEA

Further genes annotated to more specific terms (3):
- fgf13.L (fibroblast growth factor 13 L homeolog)
- cdh2.L (cadherin 2 L homeolog)
- jup.S (junction plakoglobin S homeolog)
